Organism: Homo sapiens
Source: Enrichr library Rummagene signatures
Set type: gene sets mined from supplementary tables of open-access papers
Resource: https://rummagene.com/

Labelled up (672):
EMP1, TDP2, FPGS, UCHL1, NMT2, HTRA1, RPL37A, GPR34, PMP22, ENG, CSF1, IFI27L1, TGFBR1, TNFRSF12A, TM4SF19, CD163, CTSV, DLGAP4, SLC37A2, CCR1, CYB5A, TTYH3, ARHGEF11, HACD3, VEGFB,
COLEC12, CCNA2, TGM2, CTTN, UGP2, CAPG, TEX264, CA2, LILRA1, TRIM47, NUPR1, RTL8A, SLCO4A1, EPHX1, MICU1, ECM1, FCMR, TRIM54, ALAS1, VSIG4, SLC48A1, RNF128, ACAT2, SCARB2, SIRPA,
PLTP, RAB38, COX5B, NES, ID3, AGRN, HCFC1R1, PLA2G15, HPGD, AMZ1, ACOT2, RB1, CREBL2, TIMP3, SEMA7A, PARVG, CCDC9B, DHRS9, HNMT, MMP14, MDH1, PIR, ALDH5A1, ABCC3, AFAP1L1,
DDAH2, HSD17B12, GCLM, TMEM37, MATK, BCAT1, CCL18, ST14, SPINT1, STRBP, CIAO1, TNFRSF21, TBC1D16, SC5D, ADRA2B, MFHAS1, ELOC, TSPAN15, RAB13, TMEM230, SPON2, PRDX1, ITGB3, MIPEP, SELENOP,
CD274, PRXL2B, MRPL40, CYP27A1, CD84, SQLE, GNAS, NPC1, LIPA, MTMR2, CTNS, CCNB1, PRKAR1A, LILRB5, HSPB1, GPX3, RGL1, TLN1, BCAP31, LRP1, CLTC, TSC22D1, CXXC5, LXN, NPL,
FPR3, COL6A2, FABP5P3, LPL, CHIT1, IL18, ALK, CFAP68, LILRA3, LILRA2, SIGLEC15, PPIC, ACTN1, CD59, MRC2, RAI14, STEAP3, MAF, AP1S1, SERINC2, LAPTM5, PPBP, TFRC, CYP1B1, CSTB,
SLC11A2, PDCD1LG2, PPFIBP1, TRPV2, HSD11B1, CCL2, TMEM86A, USP2, GJB2, SCD, EPAS1, MARCO, ABR, ADAM9, HSD17B4, LHFPL2, ACO1, CD81, OLFML2B, UBE2C, APEX1, BMP2K, ZNF366, ATP13A3, PDPN,
TOP2A, COL6A1, CYFIP1, GPNMB, KITLG, RNF213, CLDN12, MITF, IL1RN, LAIR2, NMRK2, ZYX, YPEL4, PHF23, CYSTM1, ZNF219, FOLR2, MICA, LGALS9C, OPTN, S1PR2, SRD5A3, TXN, HAVCR2, SLC7A8,
SLC38A6, BSCL2, SLC26A11, ACE, SLC30A3, RARRES1, CCND2, FNIP2, TYMS, MYOF, CORO1C, ACOX2, RTN4RL2, MS4A4E, ERMP1, TRIP6, PEA15, EPB41L2, PCLAF, GM2A, LAMP1, PPP1R18, FASN, SDC3, SCG5,
ASPH, NCEH1, TXLNA, SLC15A3, BEX3, AK3, FAIM, FADS1, ENC1, PLA2G7, PC, DHCR24, UBTD1, PDIA6, NABP1, ARHGEF18, SEPTIN11, LYSET, NUSAP1, ATP1B1, SLC9A7, ADCK2, PTPRM, IDH1, GAS6,
SNX10, H2AC7, PXDC1, MFSD1, RNASET2, PHLDA3, TMBIM1, CNIH3, ETV5, SLC28A3, ERG28, MAPK13, GCHFR, SEPTIN9, PTGDS, H2BC13, FBP1, MGLL, TNFSF13, PXN, SPECC1, FUCA1, TRIR, ARHGAP10, SH3PXD2B,
FSCN1, DNAJB5, SNCA, AKR1A1, SRPK2, SYNCRIP, TMEM91, RACGAP1, SLAMF8, LILRA4, MMP9, CCL24, SLCO2B1, CPM, TNS1, TAPBP, PCSK6, CBR3, FAH, CDCA7L, SPARC, BIRC5, RTL8C, SLAMF7, SCP2,
HNRNPUL2, CTSL, SLC49A3, SLC25A35, CD109, RASAL2, NEK6, CXCL6, VWA5A, DOCK1, CCL7, MNMIP1, ZWINT, KLHDC8B, MMP2, SLC2A8, IGF1, TFPI, TUBG1, HS3ST2, SPR, CD200R1L, TSPAN4, ENPP4, TNFSF15,
NRP1, STX4, DOCK3, FAM111A, TBC1D2, GSN, LGALS3BP, CD63, GREM1, ACOT7, RPS6KA1, PLK1, APOC2, KCP, ARHGAP22, MAP7, TUBA1A, MCOLN3, C1QA, ASAP1, LAT, FCHO2, PTMS, APBB2, SEZ6L2,
ST6GALNAC4, FAM3A, CCL22, PTGS1, FECH, EOGT, NCS1, ANKRD40, ARHGAP18, SLAMF6, ACOT1, CYP27B1, RPS6KA2, CXCL5, TNS3, ADO, CCL3L3, FARP1, RIN2, CD99, ITGB5, MYO1E, MERTK, MDFIC, STMN1,
PPP2CB, SULT1C2, CTSB, BDH1, COPRS, HTRA4, UBASH3B, UGCG, MRAS, LIMA1, SLC6A8, KIFC3, ARHGAP31, RPL6, TXNRD1, NCAPH, ABL2, UBE2D3, NOS1AP, PCYOX1, EPDR1, CREB3L2, RGS16, CTSD, GAL3ST4,
TCEAL9, TREM2, FOLR3, AIFM2, DUSP14, PLAU, CLU, SCIN, C2, CD200R1, GSDME, STARD13, ADAP2, CDK1, TPRG1, RTL8B, ARMC9, PDIA4, IFI27L2, MFSD12, DCSTAMP, ALDH7A1, ANLN, CTSK, MMP19,
MICB, EMILIN1, RAB3IL1, NCK1, MYBL2, MT2A, RPL37AP8, MAGED1, TIMP2, UGDH, UBE2D2, FDXR, PANK3, GNA11, SNX24, FABP3, CAVIN3, NDUFAF6, ZMAT3, NFE2L1, ACP2, PCDHGC3, ITGA3, PDLIM4, TPM4,
CMKLR1, DBI, GNPDA1, GUSB, CTSZ, LILRB1, PCK2, OCIAD1, GATM, HSD17B14, FLNA, SPP1, CAST, CYP51A1, CHI3L1, METAP2, FABP5, SDS, DEPP1, TK1, C3, TUBA1C, SHTN1, HAMP, ITGAX,
KCNN4, FDX1, CCL3, FUOM, UNC13D, TCF4, HSD3B7, EPB41L1, MDM2, PLD3, ITGB1BP1, CD276, ALCAM, TACC3, ADTRP, DHCR7, FN1, PRAG1, SPOCD1, ADAMDEC1, DHRS3, MBP, SLC39A8, ADORA3, CMTM8,
TMEM117, CYP4V2, LSS, ABHD12, LILRA6, MREG, SLC16A3, PLXND1, A2M, GALNT12, DENND2D, ABLIM3, SORBS3, FGFR1, ST6GALNAC6, IARS1, GLMP, CERS2, FABP4, TACSTD2, PLBD2, TMEM273, FRMD4A, LILRB2, MMAB,
DUT, NDRG2, FRMD4B, GNPTAB, MS4A4A, BHLHE41, WDFY4, GSTM4, SDC2, MYOZ1, MMP7, GALM, BCAR3, KIFBP, CLEC5A, ME1, AQP9, MGST1, GPR68, MSR1, DEK, SLC2A5, CCR5, EBP, CD9,
BCL2L1, GCLC, BCAR1, NR1H3, RRM2, MT1X, MSC, TNFRSF14, SLC25A23, QPRT, SCARB1, CADM1, JAKMIP2, SPATS2L, LAIR1, EGR2, UNC13B, OSBPL9, NQO1, CCL3L1, MNDA, TTC7B, ATP6V0D2, P2RY6, APOC1,
LGALS9, RNASE1, HEXA, PTGR1, GRAMD4, C1QC, KCNMA1, OCSTAMP, SLC1A3, SIL1, GBA1, RRAGD, GAL, DAB2, PROCR, LITAF, GPC4, LACC1, CRABP2, CDH23, ACSS2, PYHIN1, RASGRP3, CNRIP1, MGAT5,
GDF15, NRP2, COL8A2, PTPRO, APOE, CDT1, CCNB2, GNS, PODXL, SLC1A4, HPGDS, GGH, FBXO38, NUMB, CXCL16, SLC7A11, ZNF438, FADS2, DNASE2B, SLC46A1, FURIN, FPR2, CLDN23, SLC37A4, SLC16A10,
TPX2, MSMO1, SLAMF9, ITGA6, KCNJ5, BOLA3, MYO1D, DHRS11, ACOT13, CCND1, B3GNT7, TMEM97, TMEM33, SPRED1, PROS1, PPARG, QPCT, PPP2R3A, ACP5, EPHB2, SLC29A3, MPND, PON2, LGALS9B, CEP55,
VAT1, LGMN, PRXL2A, TNFSF14, ASPHD1, YWHAZ, GIPC1, SUCNR1, SLC12A5, AHNAK, C1QB, SPRY2, BLNK, EEPD1, IGFBP4, IFI27, SELENOH, PLPP3, MMD, HS2ST1, MYL9, LIMK1

Set: PMC5358891-pgen.1006641.s006.xlsx-Up Reg In Macs-Symbol
Study: PMC5358891
